extracellular vesicular exosome
Homo sapiens, Harmonizome dataset GO Cellular Component Annotations 2015

A membrane-bounded vesicle that is released into the extracellular region by fusion of the limiting endosomal membrane of a multivesicular body with the plasma membrane. (Gene Ontology, GO_0070062)

Link: http://amigo.geneontology.org/amigo/term/GO:0070062
Set type: cellular component

Genes (2629):
GDA, CYB5A, CTH, NIT1, PSMA1, DDAH2, PRDX1, CTSC, HOGA1, FGG, EIF2S3, TMEM205, TMPRSS11D, PDXP, ARRDC1, INSR, C1QB, IGLL1, FASN, PDIA3, KCNMA1, SMURF1, PFKM, MAP4, PCLO,
ARHGAP23, PSMB5, RBKS, DSC2, TUFM, RPS3, HMCN1, MYH10, HLA-DRB5, TPT1, F11R, IL18BP, ALOX12, CC2D1A, HSPA4, CD300A, ARF6, COL15A1, APP, KLK14, GSTO2, BROX, TPM4, HAO2, GFRA1,
SLC12A3, FLOT2, CLIC1, STXBP1, SLC15A2, AGAP2, KRT9, NAXE, RPS20, CP, ATP6V1C1, EFEMP1, ESD, PTPRA, RAB1A, ETFA, IFT20, WWP1, GOLM1, GLG1, C1QC, HINT3, PPP1CA, VPS4B, NME3,
TLN1, UACA, ST3GAL1, UBE2M, NUDT14, ANO1, FABP1, CADM4, UBE2D3, LCAT, RAB3GAP1, DYNC2I1, HUWE1, SDHB, PROM1, LYPLA1, CAPZA1, XPC, RTN4, MDH1, SARS1, ECM1, KRT5, CAND1, ACY1,
KIAA0319L, ARL8A, LAT2, NAGA, RPL3, C1QA, GFPT1, DEFA3, SELENBP1, PAFAH1B1, C6orf120, P2RX4, SERPINB12, PPIL1, GPD1, FKBP5, GLUL, SH3GL3, CALHM5, CSPG4, SLPI, PSAT1, PRKCB, BPI, CRIM1,
ABHD8, NFASC, DNAJC11, ITGB5, FN1, TMEM106A, IGLL5, PPIC, BTD, PEBP1, SULT2B1, MACROH2A2, APRT, RFNG, PCSK1N, ANP32B, DIP2B, PUDP, SLC36A2, KRT73, UQCR10, CA4, KRT10, MYH14, AMN,
NRAS, GAS6, CILP2, ABAT, EHD4, AK2, ABI1, SLC4A4, NDRG2, CSE1L, CD84, DPP7, APOC1, BBOX1, MYL12A, SPR, ITGAM, CPNE4, RPL12, PROZ, FGR, H2BC15, COL5A1, GSTA2, ACTA1,
NCKAP1, SRI, NKX6-1, SERINC1, RHOC, RILPL2, TTR, PGA4, PRKCZ, PLCD1, PDCD5, RP2, B4GALT1, PTGES3, DYNLRB2, KLK12, TOR1B, NPEPPS, PRKCI, H2BC5, POGLUT1, RPS8, CLIC5, TMEM59, PPT1,
ASH1L, MGAT1, DSTN, SMC2, PROCR, SDSL, EIF5A, SPAG9, LDHAL6A, LAMTOR2, ACY3, VIM, AKR1C1, RYR2, LRP2, GMPPA, GAREM2, GDPD3, RPL5, RND3, LYPD2, MYO1D, CLDN11, PGAP6, BCR,
RPS17, TMEM132A, MIF, IAH1, NDRG1, CXCL12, RAB2A, KRT75, KIF3A, RBBP9, TNFSF13, ITGA3, UBE2V2, ARHGDIB, MTPN, MGP, A1BG, VCAM1, GAMT, ATP1A1, VCL, GNG4, LAP3, IL10RB, SELENOF,
CTSG, IMPA1, SCRIB, RNASE7, GPC3, H2AX, REEP5, JUP, HRG, CPNE2, CTDSPL, VAMP7, DNAJC5, TRIP10, GPX2, PLLP, EPHX2, RRM2B, SBSN, POTEE, MYO5B, DPYS, PTGDS, FAM20C, KRT31,
ACADSB, POTEI, AEBP1, PKD1L3, ABHD6, MUC21, CD55, SUSD2, PDE8A, CPQ, SYAP1, CARD11, LBP, SUCLG1, NDUFB3, RAB8A, CHMP1B, TBC1D4, PGM1, BLVRB, XPNPEP2, PPP2R1A, FCGR3A, HAAO, ITGB7,
FCGR2A, GBP6, LAMA4, TAX1BP3, MAT2B, TFF2, KPNB1, ENTPD5, TSG101, LMAN2, VSIG4, ADIPOQ, GET3, HNMT, MTM1, LASP1, S100A14, TXNDC8, RPS19, NID1, MYO1G, VPS28, DSC1, STAU1, MTARC2,
EPDR1, DCXR, RPS25, CD70, CD47, CNN2, ANGPTL1, HSPE1, PCDHGC5, CNP, BST1, N4BP2L2, NIBAN2, CD9, CRISPLD1, ATP6V0A4, PHPT1, UGT2B7, ATP5MK, PAICS, RPS28, ACSM1, GDF2, WDR1, PDCD2,
GPX1, ITGA1, BPIFB1, OLA1, POLG, RPLP0, PCBP2, TFF3, COPA, RAB15, MELTF, TIMP2, MEGF8, LRRC15, GALNT7, GNPDA1, DNAJB1, C1R, MAN2B1, COPS8, GNA13, PCBP1, MAPK3, ATP1B3, ICAM3,
LSR, C1QTNF3, ACMSD, HNRNPC, KRT17, PMVK, IFT25, MON2, KRT8, LIFR, CPPED1, RHOJ, VPS36, ENPEP, TM9SF2, GIPC2, MCF2, SPEN, CFHR3, VASN, HEBP1, SERPINI1, CPM, ENPP4, BLVRA,
CEACAM5, VDAC3, FUCA1, CD248, ABHD14A, PPCS, TMED9, SLAMF6, C8A, MNMIP1, GSTM2, NDUFB4, IDH2, LYN, LYNX1, PMM2, PDCD1LG2, C3, LMAN1, ACOT13, TNPO1, SNCG, RAB18, PPP2R1B, MID2,
SPP1, PSMD14, LAD1, PCDH11X, FGL1, RAP2C, BAIAP2L1, PRDX5, TMC8, NPHS2, SHISA5, RHOA, KRT3, PI4KA, RAB35, HBM, LRG1, CDH1, ACADM, ACOT11, SCGB1A1, SAT2, NAAA, SCARB2, ANXA2,
SPTAN1, NUBP1, RAB43, HPN, AMY2A, WWP2, ALDH3A2, RTN4RL2, DEFB1, ALDH1A3, CCNY, PALS1, CTSD, ACVR1B, CTSB, VTA1, SEMA5A, HPR, ERV3-1, PDZK1, CA1, TRABD2B, CPNE6, PABPC1L, MYL12B,
FOLH1, ITM2C, ATP6V0A1, PDLIM2, AHCTF1, HS6ST2, NAGK, REG1A, CSTA, TPST2, CDH13, GOT2, NDRG3, RPL30, PSMB2, TMEM106B, B4GALT5, DAB2, C7, NLRP4, ITGB6, ACTR3B, SYTL1, KRT74, TGFBR3,
GPI, PTER, P4HB, SIT1, THRB, FAM20A, GK, CD63, DDX23, A2M, BEX5, DSG3, GPR155, ANPEP, PDIA6, HP, FABP5, SLC1A5, GLTP, PDGFRB, UEVLD, DBNL, SOD3, GOLGA7, NXPE4,
XYLB, MOGS, FBLN5, DPP3, KRT6B, BID, ALDH6A1, F2, CD300E, F3, MLPH, ST3GAL4, TUT4, STK24, RAB14, ITGAV, EVPL, GP2, VTN, FBXO2, PRKAG1, PTPRJ, GREB1, IGFALS, LIN7C,
FLOT1, VAMP8, PRDX2, ST14, AKR1B10, NTPCR, TMEM256, CFL2, SPATA31H1, ANGPT1, AKR1A1, QPCT, ZSCAN23, PCOLCE, OLR1, RIMS2, SERPINF1, KRT18, NARS1, ADSS2, RTN4RL1, RACGAP1, SLCO4C1, HBZ, PGLS,
OSBPL1A, LYVE1, SERPINB6, PPP1R7, HSPB1, IVL, SCEL, SRC, PNP, NPHS1, ATP6V0D2, KIF27, SLC12A1, SCP2, LDHA, B3GNT1, VWA2, NDUFA13, CEP250, CANX, GPC4, UCHL1, SLC5A10, ENTPD6, CTTN,
B3GNT8, FBLN2, MYH13, PRKCH, IQGAP2, KRT32, ZDHHC15, TUBA1B, MARK3, SLC26A11, HSPA6, VAMP5, PTP4A1, AMBP, PAXX, FTCD, UGT1A9, ATAD2, TARS1, ARL15, THBS1, GSR, RAB13, DSG1, PSMB6,
SND1, CAPN7, ITIH2, BEND7, COL1A2, CFHR1, KCNG2, PLAT, COL6A1, HID1, EEA1, TGM4, KPLCE, ARSD, ICAM2, PHB2, ATP6AP1, BKGD, CHL1, PDZK1IP1, REEP2, PTTG1IP, STAMBP, CHST14, ACTN4,
RNASE2, TSPO, HPGD, STMN1, ABCC11, VNN1, CNFN, NEDD4L, SLC39A5, TCN2, AHCYL1, DCTN2, RAB6A, NEGR1, CDC42SE2, CCL28, MGAT5, ATP5F1A, TEKT3, CXCR4, SAR1A, MBLAC2, PRPS2, NEB, PPFIA2,
PTH1R, ITSN2, PLEC, EYS, ACAT2, SEPTIN11, CD27, AP4M1, TOM1L1, FIGNL1, SAFB2, GSTT1, LAMB1, SRP9, BLMH, PSMB3, ALDH1L2, RNF149, LAMA3, HSPA5, CEACAM8, FSCN1, GNB1, AKR1D1, CLEC3B,
ANXA6, SMIM1, VPS4A, MARCKS, PLSCR4, SEPTIN7, ITGB1, FUT8, IARS1, DNASE1L1, EHD1, PLAA, SDC1, SNX29, UPK3A, TMEM109, GSTP1, RAB27A, PRDX4, STX3, SPINT1, RPS16, DYNLL1, FCN2, GSS,
COX5A, NIPBL, H2AC6, OPCML, PI16, GSN, C5orf46, NUMA1, HSPA12A, F9, SERINC2, KRT79, ANGPTL6, RGMA, ALAD, STX2, YBX1, NIBAN1, DPP6, CTDSP1, KIRREL1, CPNE8, MAP2K1, EPS8, COL18A1,
PLSCR1, ERMN, BRK1, STK25, UQCRC2, COLEC12, RPL14, PCBD1, STUB1, ARMC3, GP5, KRT76, GPRASP3, FURIN, TFG, GK2, SNTB2, SLC44A2, SLC7A8, PDHB, BCAM, RPLP1, CLTC, SFRP1, GOT1,
DMKN, ENDOD1, MUC7, HINT1, UBAC1, MT-CO2, CDH6, SEC13, EHD2, TCP1, TRIM36, CLN5, CCT7, CRABP2, VPS26A, APPL1, OCRL, CAPZA2, MTMR2, CD5L, KPNA4, RPL34, TST, CDC42, C19orf18,
GFUS, PGLYRP2, ACTBL2, RPS5, ACP1, PCNA, HNRNPM, ANXA3, EEF1A1, S100P, ACTN1, PEX11B, STXBP4, SLC26A9, SCIN, DYSF, ARSB, LTBP4, IQCB1, CALML3, ACTR3C, CYP2J2, SHROOM2, COL14A1, TBC1D21,
VPS50, DNM2, TMEM192, TSPAN15, GALNT2, RPS3A, PCDHGB5, CHMP5, PFKP, CBLC, ENOPH1, PRSS3, CYS1, SNAP23, ENO3, ITGB2, RAC3, NAT8, ANGPTL2, GPX4, FH, OXSR1, RAB34, SPTBN5, H2AZ2,
ARF4, CYB5R3, CHD2, LYPLA2, NPAP1, NCCRP1, ATP6V1B2, MTNAP1, DDX3X, ERP29, ANXA5, EXT2, MGAM, ATP6V1H, NDUFB10, RTN4R, SPG11, AZU1, MEP1A, FUT2, MYO15A, COMT, MGAT4A, DNAJC3, PIN4,
TMED4, RETN, TAX1BP1, RHOF, CDH2, ADH6, SUMO3, RPS7, RBL2, H1-8, AP1M1, MARS1, KRT25, RPS29, TXNDC16, NEDD4, ATP8A1, PLXNA1, SLC1A1, IGSF8, CRKL, FXYD3, GALM, PRNP, FETUB,
APOA2, EIF3E, RNF11, FBP1, C1GALT1C1, PPA2, GGCT, ITFG1, SERPING1, ANKFY1, ELFN1, CCDC25, SLC25A25, CSRP1, SEC14L3, RREB1, LAMP1, PFN2, PIP, TIAM2, CTSZ, TOMM70, ADGRE5, ALCAM, HTRA1,
KRT16, PCOLCE2, CKB, MAPK14, NAPRT, H1-4, MAPK1, TBC1D10A, PDCD6IP, GSTO1, KRT14, NUTF2, RHEB, LUM, BSG, CEMIP2, CS, GPRC5A, KALRN, S100A6, MUC16, TAB3, CISD1, VCP, AQP5,
RARS1, GALK1, ALDH16A1, CYBRD1, PTPN23, PARP4, S100A11, LILRA5, FAM234A, RAN, MME, NUDT3, HBS1L, ALDOB, STX12, TGM3, H2BC18, COBLL1, TOR3A, MTHFD1, PFAS, EFHD1, SERBP1, ATP6V1E1, SH3BGRL2,
LCN1, LANCL1, SCLT1, BPIFB2, ANXA7, MXRA8, CTSH, CRTC2, CNKSR2, KRT28, GPRC5B, GEMIN4, GRN, CUL4B, SLC39A4, SLC44A4, IGFBP6, LOXL4, SERPINA10, OMD, COCH, TUBB, PSMA6, GLRX, ATP6V1D,
ALDH9A1, CTBS, NPC2, NHERF2, MYADM, HYAL1, RPS2, GNG5, CNDP2, PGLYRP1, GGT1, ITCH, EPHA10, DCTD, PGK2, ARL6IP5, ACTB, JADE2, ITGB4, MAN2B2, TSPAN3, ARHGEF12, NECTIN4, CAMK4, PIP4K2C,
IGFBP2, HIBCH, TKFC, PFKL, PVR, PTPRS, ADGRG1, VWF, ELAPOR1, GP6, CD74, UGGT1, MITD1, C1QTNF5, COPS6, TIAL1, CD276, ARL8B, GPD1L, HIKESHI, S100A13, UBE2L3, DBI, PLAU, CD82,
ALDH2, G6PD, CLDN5, CACYBP, CD46, GRB2, DAB2IP, RPL10A, ZNF711, AARS1, RRM1, SLC5A5, PDGFC, EIF4A1, TOMM40, LTF, RUVBL1, PGAM1, CST3, PGM2, B3GAT3, TOM1L2, LRRK2, PHGDH, ALDH3B1,
STK10, WASF2, ANXA8L1, PBLD, ACTG1, PPP2CB, EFNB1, CD86, RPLP2, PECAM1, BHMT2, EIF6, PILRA, PSMA7, POTEF, RAB9A, LYPLAL1, FOLH1B, ACTR1B, PSMD11, QPRT, B3GNT2, CD300LG, AP1S1, WNT5A,
CCT8, ELOB, NUCLEOLIN, GNG2, CSF1, GNB4, UPK1B, CPNE9, FOLR1, MXRA5, RARRES2, ADGRG2, YKT6, AHNAK, PATJ, TXNL1, AOC1, CHMP4B, CR2, H2AC12, TUBGCP6, EEF2, TFRC, TCTN3, PTGR1,
C1orf116, CAPN2, SEC11A, FAS, CYSTM1, CYB5R1, SCNN1G, GEN1, SHMT1, OR11L1, TREH, CLCA4, UBA1, ACYP1, AUP1, HAGH, KIFAP3, PLEKHA1, CHI3L1, MRGPRF, COXFA4, CMBL, HEXB, GLB1, H2AC25,
COMMD7, GYPA, EEF1E1, C16orf89, TTYH3, APOE, IDH1, EIF3K, CLDN2, CTNND1, DRC9, RNH1, LUZP1, ITM2B, KIF12, ICAM1, DNAJB4, PNPO, RPS11, S100A16, SYNE2, MAOB, HLA-E, CD58, GUSB,
AASDHPPT, STEAP4, ANXA4, PTGR2, SLC5A12, PKP1, CD33, SEMA3G, RRAS, SERPINB1, KRT26, ATP1B1, RAB3D, PRKCA, KPRP, WARS1, KRT33B, PRCP, RUSC2, SLK, SH3GL2, ANXA11, KRT6C, PGRMC1, PGD,
MYOC, CUL3, CPNE1, CD2AP, HNRNPDL, ELANE, MESP2, LAIR1, DARS1, HEBP2, DOP1B, PLA2G2A, AKR1E2, TWF2, PALS2, CAT, FKBP2, SLC22A11, PDCD6, SLC2A3, ST13, TPPP3, PPP2CA, FAM151A, RRAS2,
LTA4H, RPL24, PXDN, RPL37A, RAB23, CD59, PAPPA2, SERPINA5, FBN1, KHK, ENO2, GNA11, RAB8B, ARHGEF18, GNAS, STX7, ENPP6, DNAJA2, CCT6A, TNFSF10, CRISP3, ETFB, UPK1A, GNG10, SKP1,
CPNE7, SUCLA2, FUZ, F12, SLC16A1, PEBP4, RSU1, BTN2A2, SPINK1, ADGRV1, PAFAH1B2, PSMA3, LRRC57, TACSTD2, MYLK4, TIMP1, UGT1A6, ARL1, PKM, APOC2, ATP6V1G1, SLC25A3, GLYAT, ATP6V0C, DYNC1H1,
RENBP, ENPP3, SNX9, DMBT1, GLA, WNT5B, HYOU1, NAPEPLD, C1RL, CLASP1, APOA1, AKR1C3, NAA16, TGFBI, LAMTOR1, TPP1, ARL3, EXOSC9, POFUT4, SNX12, DDAH1, UFM1, YWHAG, PRKACB, A4GALT,
FTH1, MMP9, SULT1C2, SLC5A8, SERPINA7, THBS4, CDHR2, ARL2, MPDU1, GYG1, IGF2, CD37, CAPS, ANG, CRB3, FSHB, CD48, COL6A3, RAB3B, LTBP2, MYL6B, GMDS, SLC3A1, NCKAP1L, AQP2,
PSAP, RAB2B, ALK, CDH16, SLIT2, UFC1, PRXL2A, PPP3CC, RHOQ, DST, VASP, IQGAP1, PSMC5, EDIL3, HSPH1, LCN2, RAB10, PPT2, RALB, GNG7, NUDT1, MTAP, CHMP4A, PLPP1, GNAL,
CARHSP1, OSTF1, APAF1, GBA1, SECTM1, ARG1, RNASE6, GUCA2B, SH3GLB1, ENTPD2, VAV3, SDF4, GPM6A, S100A4, HNRNPL, RAB25, EZR, KRT84, PAFAH1B3, TM7SF3, PLCG2, SNF8, SEMA3C, GPX3, PTRHD1,
GLIPR2, CD274, KRT13, DDT, CFH, DNAJC14, NME1, DYNC2H1, DHRS4, EFNA1, EPS8L2, PLAUR, MOB1B, WAS, TNXB, KRT12, C6, RAPGEF3, CLTRN, CCT4, GOLGA4, ITGA4, THSD7A, NAPSA, PEX1,
SEC14L2, AIF1L, FZD4, SERPINB5, H2AC7, CAPNS1, GNB2, HGS, HPCAL1, FAM209A, KIF3B, DLK2, S100A8, NCALD, PEPD, SLC35F6, ABCB1, SELENOP, SIRPA, KRT15, SLC30A7, PGC, SLC12A9, GART, SEMG2,
HSP90AA1, TPI1, HSP90B1, GCA, ORM2, CPZ, RBSN, PRKAR2B, OAF, SCARB1, SLC5A1, ACTR3, GPR180, ACACA, FNBP1L, ITLN1, MST1, SLC9A3, ARPC1B, MUC1, CMTM6, TWSG1, HRNR, ZG16B, NUCB1,
IGFBP3, CST4, THSD4, PON1, VWA1, GDF15, PSMB8, ALYREF, PRKRIP1, PYGB, REG1B, ST3GAL6, GATM, RPSA, CLSTN1, CDK1, PRPH, CRYL1, CUTA, VPS29, DNAJC13, ERP44, LSM6, TAOK1, FSTL1,
ANO6, LSP1, KLKB1, PVALB, WIZ, EIF3B, TPMT, QDPR, ARHGDIA, TMPRSS11B, ROBO2, CLPS, TTC38, TUBA4A, CACTIN, HNRNPK, IMPDH2, FGA, RAB5C, GUCA2A, CLSTN3, DSG2, CTSA, MYDGF, PSMA4,
KNL1, HNRNPD, PODXL, CST6, ATP5F1C, SNX3, BGN, PDXK, INPP5A, SERPINA1, SLC7A5, ADAM9, KRT35, CETP, ARF5, FBL, GSTA3, CD209, PSMB1, COMP, MYLK, CPE, WASL, VDAC1, RAB5A,
PCDHGC3, SSR4, RNASE3, TSLIG1, AFM, TXN, RPL26L1, ASAH1, H2AC21, EMILIN1, SIRPB1, RAB22A, AGA, GAL3ST4, COL12A1, ACOT2, GCNT3, QSOX1, CLTCL1, CRP, DSP, ITGB1BP1, NBR1, PTPA, PKD1,
CD19, CTNS, TNIK, NEBL, DLST, CHCHD3, CST5, COL6A2, EPN3, ALDH1A1, PLA2G15, TAF6L, CUX2, COASY, H3-4, ADAM10, GALNS, PCDH15, PRDX6, SEMA3B, APCS, LXN, H2BC13, RPL4, CZIB,
CROCC, SI, BPTF, XPNPEP1, IL18, SERPINC1, HIRA, DHRS2, HSPA8, DNASE1, APLP2, NCS1, UCHL3, MYO1C, RAB21, RPL28, GLRX3, FNDC11, CAB39L, SOD2, PM20D2, PPIB, C8G, FRK, CRNN,
HPX, MYH3, PSME1, DDX19B, UGP2, RPS13, NDUFB9, THY1, SERPINB9, APEH, NCSTN, BDH2, ASL, CFD, ANXA9, EFEMP2, VPS13C, CES3, C8B, SPARCL1, ISOC1, PLCB1, HPRT1, BTN2A1, GAA,
SNX18, ACTG2, APOB, GMPPB, APOC3, TUBB4A, MYO5A, BPIFA2, NAA50, CRK, RASSF9, DDR1, PTPN6, SPINK5, ARPC5, UXS1, ALDOC, CLU, DUSP26, TSPAN8, PHIP, PLA1A, HEATR5B, RAB27B, UBXN6,
CYFIP1, APOD, RHOT2, NHERF1, TMEM63A, POTEJ, SRPRA, UPK3B, ATP5PO, CHMP2B, LHB, STK11, PSMD7, ZNF445, ALOX15B, RELT, UBA52, MAN1C1, CAB39, TOR1A, KLK1, LRRC26, EIF3H, THRAP3, SERPINH1,
GALNT16, UBB, SLC13A2, TP53I3, MIOX, CREG1, FLNB, ARPC2, IL6ST, LAMB2, PSMD12, TMC6, GM2A, TNFRSF8, RPL35A, GALE, TSPAN1, ABCB11, VPS37D, SEPTIN2, CHMP1A, CDC37, PLPBP, FKBP4, PABPC3,
TXNRD1, KCTD12, HSPD1, USP14, ABCC1, RDX, TUBB2A, ECHDC1, FAT1, ZNF420, CEACAM1, OTUB1, ATRN, NCOA3, TIMP3, MINPP1, RARRES1, ATP6V1F, MACROH2A1, INKA1, UBE2K, C2, KRT38, MAN1A2, RPL7A,
RAC2, LYZ, DDX5, GPA33, AGRP, APMAP, PACSIN3, PGAM4, MYO1B, ITIH4, PPP1CB, CFI, GAPDH, TAF1B, MAL2, DAG1, CD79B, FMNL1, FAH, GNPTG, CLEC14A, ALDH8A1, TBC1D15, CLDN3, SRSF7,
EPS8L1, PKLR, ITIH1, SPAST, TOM1, UBE2D2, SCRN2, MUC13, MTMR11, CAPG, KRT1, UGDH, WNT9A, SERPIND1, TUBB8, TRMT10A, SQSTM1, RPL27, RPL22, F11, GPC1, MAGEF1, AHCY, PLD3, FLNA,
MAN1A1, NPNT, SERPINA4, ATP6V0D1, ASXL1, SLC46A3, CDSN, FTL, SCN11A, CNTN1, ACAA2, GGACT, GARS1, GGT6, NAPG, H2AC1, MPO, EEF1G, MRAS, GSTA1, SZT2, CADM1, RUVBL2, SLC37A2, CD40,
PTPN13, ABCB4, SNUPN, DOCK10, PFDN2, FREM2, MYO5C, AHSA1, CYFIP2, ZNF114, CPVL, PI3, MOB1A, TEX264, ITGA2B, LOC81691, SH3BGRL, HPD, PGAM2, SNRPB, URM1, GNAQ, PRADC1, ALDH1L1, GPT,
RPL7, MYH11, VPS35, C9, CDH11, FGL2, CORO1A, IGSF11, RIPOR1, PLPP3, PRSS1, DPP4, EFR3A, FAM3C, TEX14, LGALS8, EPHB1, CHMP2A, PRKCD, CALB1, NSF, PI15, DAAM2, GABRB2, RAB5B,
VDAC2, GALNT3, IGF2R, TTN, SDK1, PTGS1, CD22, KNG1, FCGBP, TF, SLC22A13, KLK11, ASS1, CHMP6, SAMM50, SNRPD2, KIFC3, S100A7, UBE2N, ALDOA, TMC4, MGST3, CRB2, MAPKAPK2, CSK,
MYO6, CFL1, DPYSL2, CREB5, SMIM24, CAP1, PLOD2, TNFAIP3, LGALS3, LILRB4, CKAP4, MEST, PCBP3, RBMX, APOH, NAGLU, FLG2, RBP4, BMP3, KLK2, SVIP, HNRNPA1, S100A10, UBL3, PPL,
MVP, GATD1, RPS18, NUCB2, APPL2, PSMC6, MS4A1, PAM, RAP1B, NIT2, CAPN5, CD53, PCK2, UFSP1, SDCBP2, PCK1, DPT, CD44, ATP6V1B1, SPRR1B, H2AC20, KRT2, H2AZ1, VPS37C, HSPA13,
ATIC, ARMC9, CIB1, PPM1L, SERPINA3, DNAJB3P, DDC, PARK7, BPNT1, EIF2S1, AK1, PTP4A2, AGMAT, RAB29, ATP2B2, PLXNB2, AKR1C4, SERPINB3, POLG2, PYGL, CTSV, PLEKHA7, MDP1, PLBD2, ACTC1,
CFAP20, IGFBP7, YWHAQ, SDCBP, PRSS8, SCN10A, TRAP1, MB, FGB, ATP5PB, RHOBTB3, UPK2, PKHD1, ZNF486, C6orf58, FLRT2, CPD, ADCY1, VMO1, MPST, KRT71, GSTCD, PSMD6, FXYD2, PRELP,
DNHD1, NDUFB1, SLC2A1, SMPD1, MTCL2, EGF, METRNL, C1S, GNAI3, DLG1, STK26, CILP, OLFM4, MYO7B, CANT1, BLOC1S1, MMP7, SNRPD3, NAPB, LDHC, MMP24, DNAJA1, ACTR2, MPI, CAD,
SLC5A2, LAMC1, GPLD1, DHX36, GNAI1, SCPEP1, RAB11A, ACTA2, AHSG, RIDA, SLC2A4, GSTK1, AZGP1, STXBP2, CLRN3, NQO2, CFB, PRTN3, ATP2B1, SERPINI2, LGMN, TBCA, RPS14, SAA1, ZMPSTE24,
CHID1, NHLRC3, TPM3, ITGAL, H2BC14, FABP4, SPTBN4, MASP2, SMR3B, HSPA9, COL4A2, NOX3, RHCG, NECTIN2, RPS9, RPS15A, HSP90AB1, TAGLN2, SLC9A1, TAC3, SLC22A6, GNB3, MDH2, IL1RN, NCAM1,
RBP5, RNASET2, IFITM3, VPS37B, FCRL4, CDK5RAP2, FAT2, MARCKSL1, ST6GAL1, CD81, COX5B, HDHD2, H2BC21, SAA4, MBD5, DUT, PKD2, CYSRT1, NRF1, FIBP, MLLT3, SLC2A5, CMPK1, AGT, PTPRC,
PEF1, GNG12, PSG4, YES1, HBB, PRG2, PPA1, XPNPEP3, TEKTL1, CD101, NT5E, SLC25A5, TMEM38A, DERA, SRSF1, ARF1, SRSF2, MYO1E, RPE, LAMA2, B2M, SFN, CLCF1, SPPL2A, PTBP1,
HLA-DRB1, ATP6AP2, ECHS1, MTCH2, BST2, FHIT, ACP2, TUBB4B, MIEN1, C1QTNF9B, KLK3, RAB33B, CSNK2B, ANTXR1, SOD1, PTPRO, UBASH3A, SPON2, RAP1GDS1, ORM1, ARL6, PTPRG, EPCAM, PIK3C2A, CRYZ,
CPN2, PADI2, PDGFD, TUBB1, KDELR2, NT5C, YWHAE, STX4, GBE1, ROBO4, ARSL, MVB12A, ATP5F1B, SYT7, C11orf52, GC, NEDD8, LIN7A, FGF9, DDR2, GGH, TGM2, VPS25, IDUA, ARHGAP1,
CFTR, TINAGL1, AKR1B1, PYGM, SUCNR1, RALA, CCT5, SNRPE, GIPC1, ACAT1, TGM1, FAM162A, JCHAIN, LGALS3BP, BANF1, TRHDE, TXNDC17, KRT6A, TMT1A, ANXA13, ZDHHC1, LRRN4, PABPC1, IST1, UBC,
TMBIM1, B4GALT3, CTNNB1, GLOD4, PLS1, FCER2, ITGB8, COMMD1, FKBP1A, ALB, BASP1, VPS13D, SLC22A8, FXR2, STXBP3, NUDT9, UBE2NL, PHLDA3, PARD6B, ATP6V1A, SLC3A2, PTMA, PLVAP, VAMP2, MYOF,
TYK2, SERPINE1, ZNF763, CLIC3, PIK3IP1, DOCK2, BCL2L2, LPO, UBE2G1, ACO1, SLC38A1, PM20D1, CLIC6, LGALS9, DNM1, CRTAC1, TMED10, CPNE3, GNAI2, FBP2, SLC6A13, GFRA4, TMPRSS2, ARPC1A, GNA14,
VIL1, CARMIL1, PAH, ACLY, RAB4A, ARF3, HSPG2, PSMD3, ATP5MF, EML5, PWWP3B, ACSL4, FAT4, GANAB, SMPDL3A, AKR7A2, SMPDL3B, NAIP, PDCD10, MGRN1, SSC4D, HEXA, FERMT3, AQP1, SEMG1,
KRT36, TXNDC5, CCT2, SCAMP2, ERAP1, MVB12B, PSMA2, GHITM, PON3, SGSH, RFTN1, DDX11, CPB2, AGRN, PRR27, KRT78, FBLN7, CLIC4, RTN3, SLURP1, GALC, PGA5, EPB41L2, RAB7A, CD320,
RHOB, SUB1, PLA2R1, ISLR, CRISPLD2, MT-ATP6, AXL, STRIP1, RNASE1, DDB1, CD177, SPRR3, RNASE4, BAX, DPEP1, TMEM52B, ECE1, PCDH12, HADHB, GSTM3, MAN2A1, AMY2B, SCGB3A1, INHBC, FAM171A1,
RAP2A, NAPA, ACTN2, CFAP70, MFGE8, CASP14, NANS, ACE, CALR, ARPC5L, NPR3, NEU1, GJA1, SERPINF2, PSME2, KRT27, OGFOD3, RAB19, DNAJC7, DUSP3, SPTBN1, SLC25A1, CYRIB, SMS, NQO1,
H2AC14, ALPL, CA6, TRPV6, DNM3, JMJD8, GDI2, SCNN1B, PITPNB, MNDA, ECI1, DECR1, OGN, TECTA, CDC42BPA, NAMPT, PSMB9, RAB1B, FBLN1, LAMP2, PRKAR2A, ACE2, CHMP4C, TMC5, RNPEP,
PACSIN2, UPB1, COPS4, LCK, RHOG, KRT19, CAPZB, SERPINB13, ARPC3, P3H1, KRT37, SERPINB4, PTPRF, ACP5, RACK1, ADAMTS3, PADI1, WASF3, ENTPD1, HDDC2, GLO1, KRT72, PROS1, TMEM33, SORL1,
PITPNA, PCMT1, EDF1, YWHAB, LIPA, ADH5, NUDCD2, ERLIN2, BCAS1, CALML5, EXTL2, COL8A1, ATP6V1C2, PSMB7, DNASE2, DCD, TUBB6, AP2M1, MFAP4, TSPAN6, HAVCR2, FABP3, MINK1, RAB17, PLXDC2,
CAMP, SRP14, HDAC11, FUT6, CD38, SHBG, CRYAB, MPHOSPH8, STOM, BTG2, GRM5, UMOD, SH3BP4, H2AJ, TALDO1, CBR1, PSMD8, HLA-DRA, RYR1, GP1BA, ABHD14B, BHMT, SH3BGRL3, GPRC5C, FUT3,
TKT, PMP2, ADAM15, CDHR5, LPL, SMO, YWHAH, SHMT2, ATP5PD, SLC6A19, RPL31, GINM1, LAMA5, SERPINA6, EPX, COX4I1, RPS4X, CCDC30, ANXA1, KRT7, FUCA2, S100A9, CORO1B, PSMD13, PSMB4,
SLC23A1, PGK1, HGD, RFC1, CDH15, GRID1, CCT3, ALDH7A1, APOM, DAD1, KRT24, DNPH1, RPL11, RPL15, SLAMF1, LDHB, CD7, ABCB6, MMRN2, SLC26A4, ECH1, SLC22A5, SLC4A1, MUC5B, LAMTOR3,
DUSP23, ARSF, EIF4E, SYNGR2, RAP1A, IRF6, NR2C2AP, ASPA, MINDY1, SLC22A12, NPC1, TUBB3, MUC4, BAIAP2, GNAZ, TUBA1A, CR1, CTSE, PLOD1, TOLLIP, PSMA5, CTSL, RPL23A, PTPRD, C5,
PHB1, PSMA8, PRRC2A, PSMD2, CNTLN, GSTA5, YWHAZ, EPHB4, SERINC5, SCNN1A, SLC20A2, CTSF, FCGR3B, H1-5, RPL26, ADIRF, SFT2D2, PSMD1, CHP1, MVK, H2BC9, PLG, DDTL, SPHKAP, MYH9,
LCP1, ITGB3, RAB11B, AOX1, ESAM, KMO, CAPN1, ITIH3, VAT1, WFDC2, CLMP, SLC13A3, SLC26A2, SLC27A2, SLC5A9, SCAMP3, MYL6, RPS10, ENO1, CYP4A11, SAA2, PRDX3, SORD, EIF3I, FASLG,
CA2, PRXL2B, OSCAR, CD14, ATP5MG, LGALS1, SYPL1, SNED1, SDC4, CRYM, PLOD3, ACOT7, DNAJB9, KL, FAM3B, RAP2B, SLC1A4, ZNHIT6, RPL23, LTBP3, DES, EEF1AKMT1, ACTN3, GRHPR, CUBN,
SLC6A14, TRIM23, CCN5, SERPINB8, RAC1, MSN, KRT86, SPP2, SIAE, COL5A3, AKR7A3, COTL1, CACNA2D1, PPIA, TRMT112, SLC44A1, UTRN, NID2, GNS, RASAL3, BPGM, PPIAL4A, BPHL, ACP3, NUDT5,
CDKL1, ACTR1A, PA2G4, SSBP1, PROM2, ART3, SNX2, CDC42BPB, PFN1, CPNE5, SLC22A2, TPRG1L, MSRA, PRKACA, PIGR, FAM168B, PLP2, CSTB, PCYOX1, KRT77, DUOX2, ARSA, GGTLC2, SLC12A2, KLK13,
FRMPD1, COX7A2, HSPA2, RPS27A
